Compound: PSB 1115
Species: Homo sapiens
Database: DSigDB
Evidence: PubChem bioassay activity

Targets (1):
- CYP2D6 (cytochrome P450 family 2 subfamily D member 6 (gene/pseudogene)): Potency 7.9433 uM
